Organism: Homo sapiens
Source: ChEA3 tissue library, upper GI
Content: genes co-expressed with the factor in samples of this tissue

Co-expressed genes (300):
HLA-V, CTC-281F24.3, NUPR1, BORCS8, OR7A17, HLA-F, BTBD19, KCNJ6, MROH7, RNF125, GABRA2, FLRT2, AC073065.3, PIPSL, ZNF585B, RP11-814E24.1, PPIAL4G, ATP5MGL, CARD10, SBK1, KRABD5, CD300E, OR7E162P, SLC35G1, POU2AF1,
ADGRF2P, FASLG, MTND5P24, HTR5A, RPS15AP36, CTD-2282P23.1, SSX6P, NOL8P1, RP11-61G24.1, NPM1P8, FAM120C, RPL7P57, FAM27D1, HNRNPA1P43, RP11-567G24.1, TREML2, ZNF863P, HOXB13, PRAMEF14, DMAC1, TIGIT, PLA2G7, IRAK1BP1, PLCXD3, AC019109.1,
RP11-130L8.3, FBXL2, SCML2P1, CD8B, RP11-690G19.4, KCNJ5, SNX27, KCNK6, PGPEP1, CALCR, AC013267.1, AKR1B10P2, GRM2, FAM9A, GPR61, RBMY2FP, RTCA, NDUFA5, EFCAB12, NIPSNAP1, CERT1, RPH3A, AC013439.4, ATP1B1P1, RP11-12A20.7,
KMO, RPL21P42, TMEM176A, CTD-2013N17.1, SMIM21, MARCKSL1P2, RP11-270M14.1, LIN28A, RP11-195B21.3, RP11-1109M24.13, GDF10, GJC3, RP11-758I14.3, WNT5B, RP11-162G10.1, MT-ATP8, TRIM60P16, ZCWPW2, SLC17A4, C1orf146, BDH1, UBA6, TARM1, PPP3R2, CYP11A1,
RMND1, HMGA1P3, FOXI2, CT62, P4HA2, PPARGC1A, NHLH1, RP11-115A15.2, LST1, ZKSCAN3, CHRNA2, TNNT3, RPS24P17, ALPK2, RPL23AP77, MT-ND2, OR7E59P, PON1, ARMH4, RP11-219I21.1, CCDC13, SCGB2A1, GNPDA2, TPT1P1, ADAM18,
UCP3, CFAP144P1, TUBG1P, SERTM1, NUDT16, LOXHD1, HMGB3P20, PRICKLE4, SLC12A5, POTEB3, EIF4A1P9, RPS20P24, NLRP11, RP5-1107A17.2, AL513412.1, RP11-416H1.1, AC012671.2, RP1-97D16.1, PPIAL4A, ALOX15, QRFPR, RP11-290L7.5, FCRL1, AJAP1, RP11-55K22.2,
RP11-404O13.4, IGSF9, RPL6P8, PEBP1, RP11-420H19.3, DLGAP3, ABCG4, HERPUD2, DCDC2B, RAC1P1, TMIE, RP11-136C24.3, RP11-306I1.1, PDXP, AMN1, RP11-241F15.10, ZNF280C, FKBP1C, SAMD12, MT-ATP6, IVD, SLC25A12, GAPDHP2, PRAMEF17, ANKRD34B,
PLCH1, FAM153A, AC005281.1, TNFAIP8, KANK3, RP13-488H8.1, RP3-347M6.1, CDV3P1, RP11-54D18.4, RP13-492C18.2, PCDHA6, RP11-889L3.4, UBALD2, THSD7B, DENND10, RPS2P55, WAC, CALB2, RP3-468K18.5, CGA, RPL14, SEC14L4, FBXO40, USPL1, ACTN3,
RNF182, MOG, OR5AR1, TMCO5B, BTG3P1, MT-ND1, COP1P1, AC007325.4, RP11-142L4.3, MYO5BP3, RP11-72M10.5, OR8B9P, FAM167A, CRYBB3, KCTD9P5, RPL12P24, MS4A14, TCEAL5, TRIM71, NUDC, RPL23AP91, NEUROG1, EN2, RP11-61F5.1, RP11-351E7.2,
RPL12P38, TMEM121, KLF3P1, RP11-59D5__B.3, NTPCR, THAP12P5, RPL35AP31, NPM1P21, DENND6B, RP11-687F6.4, RNF113A, RP11-388E23.4, RP11-307L3.2, FYN, RP5-1097F14.1, FAM238B, CCDC63, RP11-463J7.3, POU5F1P6, CCDC200, RAMAC, AC008850.3, IL27, RP11-361M4.1, METAP2,
MED15P9, NOTCH2P1, FBXO47, ZNF644, KCNIP2, KDSR, TRPC7, DALRD3, RTL5, ARL9, TMOD2, ZNF558, KCNRG, CCDC106, UBE2V2P2, GAD2, RP11-415K20.1, ACADL, GRPEL2, RP11-492I2.1, PRMT8, AGBL5, P2RX2, RP11-582E3.4, WDR31,
RPL7AP14, MRPL1, CTB-167G5.6, SLC37A3, RPS4XP23, AC008565.1, UQCR11, RPS10P20, ODAD3, MLST8, RSPO1, NPM1P46, PRSS54, MT-ND3, KRT18P50, EMID1, AC011380.8, CCDC74A, ZNF91, IFNW1, FAM120B, RP11-848P1.9, HMGB1P5, CDH8, RP11-465I4.3

Transcription factor: SIM1 (SIM bHLH transcription factor 1)
